# N-acetylneuraminate lyase activity

Organism: Aspergillus nidulans FGSC A4
Source: Gene Ontology annotations
Aspect: molecular function
Evidence codes: IBA biological aspect of ancestor

Catalysis of the reaction: N-acetylneuraminate = N-acetyl-D-mannosamine + pyruvate.

Genes annotated directly (1):
- ANIA_09012 (dihydrodipicolinate synthase family protein): enables, IBA

Identifier: GO:0008747
Parent terms: is a oxo-acid-lyase activity
